# T-Lymphocytopenia

Organism: Homo sapiens
Source: DisGeNET, all sources
Class: Finding

Score 0.3 or more (1):
- STAT5B (signal transducer and activator of transcription 5B)

Score 0.1 to 0.3 (16):
- ACP5 (acid phosphatase 5, tartrate resistant)
- ADA (adenosine deaminase)
- CD247 (CD247 molecule)
- DNMT3B (DNA methyltransferase 3 beta)
- SP110 (SP110 nuclear body protein)
- IL2RA (interleukin 2 receptor subunit alpha)
- IL7R (interleukin 7 receptor)
- JAK3 (Janus kinase 3)
- NBN (nibrin)
- PIK3CD (phosphatidylinositol-4,5-bisphosphate 3-kinase catalytic subunit delta)
- PTPRC (protein tyrosine phosphatase receptor type C)
- RAG1 (recombination activating 1)
- RAG2 (recombination activating 2)
- FOXN1 (forkhead box N1)
- NHEJ1 (non-homologous end joining factor 1)
- DOCK8 (dedicator of cytokinesis 8)

UMLS: C2931322
